# PENDIMETHALIN

Organism: Homo sapiens
Source: DSigDB
Evidence: PubChem bioassay activity

Targets (3):
- ESR1 (estrogen receptor 1): Potency 19.3115 uM
- CYP19A1 (cytochrome P450 family 19 subfamily A member 1)
- NFE2L2 (NFE2 like bZIP transcription factor 2): Potency 27.306 uM
